microRNA set: YARS2
Species: Homo sapiens
Database: miEAA, miRTarBase mature

microRNAs (12):
- hsa-let-7f-5p
- hsa-miR-129-5p
- hsa-miR-149-5p
- hsa-miR-16-5p
- hsa-miR-3672
- hsa-miR-3680-5p
- hsa-miR-4524a-3p
- hsa-miR-4797-5p
- hsa-miR-4999-3p
- hsa-miR-6794-3p
- hsa-miR-6864-3p
- hsa-miR-8055
